Gene set: nucleus organization (GO:0006997)
Species: Caenorhabditis elegans
Database: WormEnrichr library GO Biological Process 2018
Set type: genes annotated to a Gene Ontology biological process

Genes (27):
amph-1 vps-34 gld-2 npp-19 npp-22 npp-2 cnep-1 npp-1 ego-1 npp-3 npp-9 sun-1 lmn-1 npp-6 npp-10 npp-13 clip-1 npp-4 npp-15 ima-3 anc-1 npp-20 unc-84 npp-18 npp-8
npp-11 npp-7
